ZFHX3 (Homo sapiens): relations recorded in MSigDB transcription factor motif sets

ZFHX3 has its expression controlled by ATF6; CBFA2T2; CBFA2T3; CEBPA; ESR1; FOXA1; FOXF2; FOXO4; GABPB1; GATA1; HAND1; HNF1A; HNF4A; HOXA9; LEF1; MAZ; MECOM; MEF2A; MEIS1; MYOD1; NR1H3; NR2F2; PAX4; PBX1; PDX1.
ZFHX3 has its expression controlled by PITX2; POU1F1; POU6F1; PPARA; REL; RELA; RUNX1; SMAD1; SP3; TCF3; TCF4; TEF; VDR; ZEB1; ZHX2; ZIC1.